Porcine hemagglutinating encephalomyelitis virus (strain 67N): curated Gene Ontology annotations
Source: UniProt-GOA
Evidence codes: ISS sequence or structural similarity

sialate O-acetylesterase activity (molecular function, GO:0001681)
- HE (Hemagglutinin-esterase): enables, ISS
